microRNA set: glutamate-ammonia ligase activity (GO:0004356)
Species: Mus musculus
Database: miEAA, GO Annotations indirect mature

microRNAs (8):
mmu-miR-758-3p, mmu-miR-340-5p, mmu-miR-3100-5p, mmu-miR-450b-3p, mmu-miR-1892, mmu-miR-129-5p, mmu-miR-7b-5p, mmu-miR-155-5p
